Organism: Mus musculus
Source: Enrichr library MGI Mammalian Phenotype 2017
Set type: genes associated with a phenotype

Genes (38):
- Afg3l2 (AFG3-like AAA ATPase 2)
- Agtpbp1 (ATP/GTP binding protein 1)
- Ahi1 (Abelson helper integration site 1)
- Aifm1 (apoptosis-inducing factor, mitochondrion-associated 1)
- Ass1 (argininosuccinate synthetase 1)
- Atp1b2 (ATPase, Na+/K+ transporting, beta 2 polypeptide)
- Atp7a (ATPase, copper transporting, alpha polypeptide)
- Casp3 (caspase 3)
- Cbln1 (cerebellin 1 precursor protein)
- Ccnd2 (cyclin D2)
- Cers2 (ceramide synthase 2)
- Cntn1 (contactin 1)
- Cp (ceruloplasmin)
- Ctnna2 (catenin alpha 2)
- Dab1 (disabled 1)
- En2 (engrailed 2)
- Fzd4 (frizzled class receptor 4)
- Gm2a (GM2 ganglioside activator protein)
- Grid2 (glutamate receptor, ionotropic, delta 2)
- Kcnj6 (potassium inwardly-rectifying channel, subfamily J, member 6)
- Krt1 (keratin 1)
- Mecp2 (methyl CpG binding protein 2)
- Mthfr (methylenetetrahydrofolate reductase)
- Myh10 (myosin, heavy polypeptide 10, non-muscle)
- Pex2 (peroxisomal biogenesis factor 2)
- Plp1 (proteolipid protein (myelin) 1)
- Plxnb2 (plexin B2)
- Pou1f1 (POU domain, class 1, transcription factor 1)
- Ppt2 (palmitoyl-protein thioesterase 2)
- Ptf1a (pancreas specific transcription factor, 1a)
- Pura (purine rich element binding protein A)
- Reln (reelin)
- Rpl27a (ribosomal protein L27A)
- Sema4c (sema domain, immunoglobulin domain (Ig), transmembrane domain (TM) and short cytoplasmic domain, (semaphorin) 4C)
- Serpine2 (serine (or cysteine) peptidase inhibitor, clade E, member 2)
- Tmem176b (transmembrane protein 176B)
- Uggt1 (UDP-glucose glycoprotein glucosyltransferase 1)
- Unc5c (unc-5 netrin receptor C)

Set: MP:0000886 abnormal cerebellar granule layer morphology
